# Igfbp3

Organism: Mus musculus
Source: miEAA, NPInter mature

microRNAs (20):
mmu-miR-125b-2-3p, mmu-miR-20b-3p, mmu-miR-34b-3p, mmu-miR-330-3p, mmu-miR-340-3p, mmu-miR-362-3p, mmu-miR-1929-5p, mmu-miR-532-3p, mmu-miR-878-3p, mmu-miR-484, mmu-miR-130b-3p, mmu-miR-1932, mmu-miR-338-3p, mmu-miR-136-3p, mmu-miR-543-3p, mmu-miR-717, mmu-miR-101a-3p, mmu-miR-17-3p, mmu-miR-125a-3p, mmu-miR-881-3p
